Organism: Caenorhabditis elegans
Source: WormEnrichr library GO Biological Process 2018
Set type: genes annotated to a Gene Ontology biological process

Genes (57):
- fsn-1 (F-box/SPRY domain-containing protein 1)
- lin-18 (Inactive tyrosine-protein kinase RYK)
- ver-1 (Protein ver-1)
- vab-1 (Ephrin receptor 1)
- old-1 (Tyrosine-protein kinase receptor old-1)
- dad-1 (Dolichyl-diphosphooligosaccharide--protein glycosyltransferase subunit dad-1)
- ceh-30 (Homeobox protein ceh-30)
- let-23 (Receptor tyrosine-protein kinase let-23;receptor protein-tyrosine kinase)
- ape-1 (Apoptotic enhancer 1 protein)
- tfg-1 (Protein tfg-1)
- hop-1 (Presenilin hop-1)
- Y50D4B.6 (receptor protein-tyrosine kinase)
- kin-36 (Protein kinase domain-containing protein)
- maea-1 (E3 ubiquitin-protein transferase MAEA)
- ned-8 (Ubiquitin-like protein NEDD8)
- flor-1 (Protein kinase domain-containing protein)
- W03A5.1 (Protein kinase domain-containing protein)
- ver-4 (Tyrosine-protein kinase receptor ver-4)
- kin-30 (Protein kinase domain-containing protein)
- tank-1 (Poly)
- sel-12 (Presenilin sel-12)
- W04G5.10 (receptor protein-tyrosine kinase)
- F09A5.2 (Putative tyrosine-protein kinase F09A5.2)
- ced-9 (Apoptosis regulator ced-9)
- scd-2 (ALK tyrosine kinase receptor homolog scd-2)
- F59F5.3 (Protein kinase domain-containing protein)
- kin-23 (pseudo)
- hif-1 (Hypoxia-inducible factor 1;PAS domain-containing protein)
- abl-1 (F-actin binding domain-containing protein;Tyrosine-protein kinase;Tyrosine-protein kinase abl-1)
- ces-1 (C2H2-type domain-containing protein)
- kin-15 (Receptor-like tyrosine-protein kinase kin-15;receptor protein-tyrosine kinase)
- R09D1.13 (Protein kinase domain-containing protein)
- kin-9 (Protein kinase domain-containing protein)
- svh-2 (Tyrosine-protein kinase receptor svh-2)
- ubc-17 (putative ubiquitin-conjugating enzyme protein 17)
- him-6 (RecQ-like DNA helicase blm-1)
- vps-41 (Vacuolar protein sorting-associated protein 41 homolog)
- F11E6.8 (Protein kinase domain-containing protein;Serine-threonine/tyrosine-protein kinase catalytic domain-containing protein)
- B0252.1 (Protein kinase domain-containing protein)
- kin-16 (Receptor-like tyrosine-protein kinase kin-16)
- ver-3 (Tyrosine-protein kinase receptor ver-3)
- daf-2 (Insulin-like receptor subunit beta;Protein kinase domain-containing protein;receptor protein-tyrosine kinase)
- ced-4 (Cell death protein 4)
- rad-51 (DNA repair protein RAD51 homolog)
- R09D1.12 (Protein kinase domain-containing protein)
- gck-1 (Germinal center kinase 1;non-specific serine/threonine protein kinase)
- csp-2 (Putative inactive caspase subunit p14)
- icd-1 (Transcription factor BTF3 homolog)
- old-2 (receptor protein-tyrosine kinase)
- cgh-1 (ATP-dependent RNA helicase cgh-1)
- cul-1 (Cullin-1)
- cam-1 (Tyrosine-protein kinase receptor cam-1)
- csp-3 (Non-catalytic caspase homolog csp-3)
- pag-3 (Zinc finger protein GFI1 homolog pag-3)
- egl-15 (Myoblast growth factor receptor egl-15;receptor protein-tyrosine kinase)
- eya-1 (Protein phosphatase eya-1)
- F09G2.1 (Protein kinase domain-containing protein)

Gene list: negative regulation of programmed cell death (GO:0043069)
